Infantile Hemangioma
Homo sapiens, Harmonizome dataset DisGeNET Gene-Disease Associations

Link: https://www.disgenet.org/browser/0/1/0/C4317089
Set type: disease
Association: gene-disease associations curated from genetic association studies
Measurement: genetic association by data aggregation from genome-wide association and other genetic association studies

Genes (71):
- PAPLN (papilin, proteoglycan like sulfated glycoprotein)
- PDGFD (platelet derived growth factor D)
- THY1 (Thy-1 cell surface antigen)
- PIK3CG (phosphatidylinositol-4,5-bisphosphate 3-kinase catalytic subunit gamma)
- CD274 (CD274 molecule)
- TP53 (tumor protein p53)
- FOXO1 (forkhead box O1)
- ANGPT1 (angiopoietin 1)
- CDKN1C (cyclin dependent kinase inhibitor 1C)
- CD163 (CD163 molecule)
- DLL4 (delta like canonical Notch ligand 4)
- CTCFL (CCCTC-binding factor like)
- CTCF (CCCTC-binding factor)
- ATF4 (activating transcription factor 4)
- FSHR (follicle stimulating hormone receptor)
- ANXA6 (annexin A6)
- KDR (kinase insert domain receptor)
- MAG (myelin associated glycoprotein)
- ANGPT2 (angiopoietin 2)
- CCL2 (C-C motif chemokine ligand 2)
- ADRB2 (adrenoceptor beta 2)
- C1GALT1C1 (C1GALT1 specific chaperone 1)
- PIK3CD (phosphatidylinositol-4,5-bisphosphate 3-kinase catalytic subunit delta)
- CD34 (CD34 molecule)
- ECSCR (endothelial cell surface expressed chemotaxis and apoptosis regulator)
- ATP6AP2 (ATPase H+ transporting accessory protein 2)
- FLT4 (fms related receptor tyrosine kinase 4)
- KRT20 (keratin 20)
- ANTXR1 (ANTXR cell adhesion molecule 1)
- MMP9 (matrix metallopeptidase 9)
- CDKN2A (cyclin dependent kinase inhibitor 2A)
- CPA1 (carboxypeptidase A1)
- RPS6 (ribosomal protein S6)
- VEGFC (vascular endothelial growth factor C)
- PECAM1 (platelet and endothelial cell adhesion molecule 1)
- MAP3K3 (mitogen-activated protein kinase kinase kinase 3)
- MTOR (mechanistic target of rapamycin kinase)
- NDRG1 (N-myc downstream regulated 1)
- ANG (angiogenin)
- PDGFRB (platelet derived growth factor receptor beta)
- ADRB1 (adrenoceptor beta 1)
- ACE (angiotensin I converting enzyme)
- SLC2A1 (solute carrier family 2 member 1)
- HIF1A (hypoxia inducible factor 1 subunit alpha)
- NOTCH3 (notch receptor 3)
- PROM1 (prominin 1)
- SERPINF1 (serpin family F member 1)
- PORCN (porcupine O-acyltransferase)
- IL6 (interleukin 6)
- MS4A1 (membrane spanning 4-domains A1)
- LIN28B (lin-28 RNA binding posttranscriptional regulator B)
- PIK3CB (phosphatidylinositol-4,5-bisphosphate 3-kinase catalytic subunit beta)
- JAG1 (jagged canonical Notch ligand 1)
- AGT (angiotensinogen)
- AGTR1 (angiotensin II receptor type 1)
- THBS1 (thrombospondin 1)
- PTPRC (protein tyrosine phosphatase receptor type C)
- REN (renin)
- SOX18 (SRY-box transcription factor 18)
- SEMA3E (semaphorin 3E)
- EIF4EBP1 (eukaryotic translation initiation factor 4E binding protein 1)
- ESR1 (estrogen receptor 1)
- UBASH3B (ubiquitin associated and SH3 domain containing B)
- VEGFA (vascular endothelial growth factor A)
- IFNG (interferon gamma)
- PIK3CA (phosphatidylinositol-4,5-bisphosphate 3-kinase catalytic subunit alpha)
- MCL1 (MCL1 apoptosis regulator, BCL2 family member)
- PDCD1 (programmed cell death 1)
- IGF2 (insulin like growth factor 2)
- VPS51 (VPS51 subunit of GARP complex)
- FLT1 (fms related receptor tyrosine kinase 1)
